Organism: Homo sapiens
Source: miEAA, NPInter mature

microRNAs (44):
hsa-miR-106a-3p, hsa-miR-106b-3p, hsa-miR-1251-5p, hsa-miR-129-1-3p, hsa-miR-129-2-3p, hsa-miR-129-5p, hsa-miR-134-5p, hsa-miR-144-3p, hsa-miR-145-3p, hsa-miR-1827, hsa-miR-185-3p, hsa-miR-188-3p, hsa-miR-20b-3p, hsa-miR-21-3p, hsa-miR-216a-3p, hsa-miR-2278, hsa-miR-296-3p, hsa-miR-320b, hsa-miR-320c, hsa-miR-320d, hsa-miR-330-3p, hsa-miR-338-3p, hsa-miR-34b-3p, hsa-miR-361-3p, hsa-miR-3681-3p,
hsa-miR-4256, hsa-miR-4429, hsa-miR-449c-3p, hsa-miR-452-3p, hsa-miR-490-3p, hsa-miR-495-3p, hsa-miR-507, hsa-miR-519d-3p, hsa-miR-526b-3p, hsa-miR-548g-3p, hsa-miR-5688, hsa-miR-605-5p, hsa-miR-617, hsa-miR-640, hsa-miR-6835-3p, hsa-miR-885-3p, hsa-miR-93-3p, hsa-miR-936, hsa-miR-938

microRNA set: STARD4
